Set: LXR
Species: Homo sapiens
Database: Harmonizome dataset MotifMap Predicted Transcription Factor Targets
Set type: transcription factor
Association: target gene-transcription factor associations predicted using known transcription factor binding site motifs
Measurement: association by computational motif search

Genes (14):
- OLMALINC (oligodendrocyte maturation-associated long intergenic non-coding RNA)
- CHCHD1 (coiled-coil-helix-coiled-coil-helix domain containing 1)
- ASIC1 (acid sensing ion channel subunit 1)
- RXRB (retinoid X receptor beta)
- PTPA (protein phosphatase 2 phosphatase activator)
- XRN2 (5'-3' exoribonuclease 2)
- NCDN (neurochondrin)
- C1orf220 (chromosome 1 putative open reading frame 220)
- AP3B1 (adaptor related protein complex 3 subunit beta 1)
- LOC730668 (dynein heavy chain -like pseudogene)
- EPB41L1 (erythrocyte membrane protein band 4.1 like 1)
- GHRLOS (ghrelin opposite strand/antisense RNA)
- MITF (melanocyte inducing transcription factor)
- APOC1 (apolipoprotein C1)
